Organism: Candida albicans SC5314
Source: Gene Ontology annotations
Aspect: cellular component
Evidence codes: IBA biological aspect of ancestor

Genes annotated directly (1):
- PRP18: part of, IBA

GO term: U2-type post-spliceosomal complex
A spliceosomal complex that is formed following the second splicing event and contains the spliced product, the excised intron, and three snRNPs, U5, U2 and U6.
Identifier: GO:0071021
Synonyms: major post-spliceosomal complex
Parent terms: is a U2-type spliceosomal complex; is a post-spliceosomal complex
